Organism: Homo sapiens
Source: Harmonizome dataset HPO Gene-Disease Associations
Set type: phenotype
Association: gene-phenotype associations by mapping disease genes to disease phenotypes
Measurement: association by data aggregation

Genes (81):
- ACTB (actin beta)
- ALPL (alkaline phosphatase, biomineralization associated)
- ATP7A (ATPase copper transporting alpha)
- ATR (ATR checkpoint kinase)
- B3GALT6 (beta-1,3-galactosyltransferase 6)
- B4GALT7 (beta-1,4-galactosyltransferase 7)
- BMPER (BMP binding endothelial regulator)
- BUB1B (BUB1 mitotic checkpoint serine/threonine kinase B)
- COL11A1 (collagen type XI alpha 1 chain)
- COL11A2 (collagen type XI alpha 2 chain)
- COL2A1 (collagen type II alpha 1 chain)
- CUL7 (cullin 7)
- DCHS1 (dachsous cadherin-related 1)
- DDR2 (discoidin domain receptor tyrosine kinase 2)
- DYM (dymeclin)
- DYNC2H1 (dynein cytoplasmic 2 heavy chain 1)
- DYNC2I1 (dynein 2 intermediate chain 1)
- EFNB1 (ephrin B1)
- EVC (EvC ciliary complex subunit 1)
- EVC2 (EvC ciliary complex subunit 2)
- EZH2 (enhancer of zeste 2 polycomb repressive complex 2 subunit)
- FAT4 (FAT atypical cadherin 4)
- FGFR1 (fibroblast growth factor receptor 1)
- FGFR2 (fibroblast growth factor receptor 2)
- FGFR3 (fibroblast growth factor receptor 3)
- FIG4 (FIG4 phosphoinositide 5-phosphatase)
- FLNA (filamin A)
- FLNB (filamin B)
- FRAS1 (Fraser extracellular matrix complex subunit 1)
- FREM2 (FRAS1 related extracellular matrix 2)
- GNPTAB (N-acetylglucosamine-1-phosphate transferase subunits alpha and beta)
- GRIP1 (glutamate receptor interacting protein 1)
- GSC (goosecoid homeobox)
- HDAC6 (histone deacetylase 6)
- HOXD13 (homeobox D13)
- IDUA (alpha-L-iduronidase)
- IFT122 (intraflagellar transport 122)
- IFT140 (intraflagellar transport 140)
- IFT172 (intraflagellar transport 172)
- IHH (Indian hedgehog signaling molecule)
- LBR (lamin B receptor)
- LMNA (lamin A/C)
- LMX1B (LIM homeobox transcription factor 1 beta)
- MSX2 (msh homeobox 2)
- NAA10 (N-alpha-acetyltransferase 10, NatA catalytic subunit)
- NEK1 (NIMA related kinase 1)
- NFIX (nuclear factor I X)
- NIPBL (NIPBL cohesin loading factor)
- NKX3-2 (NK3 homeobox 2)
- NOG (noggin)
- NSDHL (NAD(P) dependent 3-beta-hydroxysteroid dehydrogenase NSDHL)
- ORC1 (origin recognition complex subunit 1)
- ORC6 (origin recognition complex subunit 6)
- PCNT (pericentrin)
- PORCN (porcupine O-acyltransferase)
- PTCH1 (patched 1)
- PTCH2 (patched 2)
- PTH1R (parathyroid hormone 1 receptor)
- PTPN11 (protein tyrosine phosphatase non-receptor type 11)
- RBM10 (RNA binding motif protein 10)
- RIPK4 (receptor interacting serine/threonine kinase 4)
- RNU4ATAC (RNA, U4atac small nuclear)
- ROR2 (ROR family WNT receptor 2)
- RPS19 (ribosomal protein S19)
- RUNX2 (RUNX family transcription factor 2)
- SETBP1 (SET binding protein 1)
- SF3B4 (splicing factor 3b subunit 4)
- SLC26A2 (solute carrier family 26 member 2)
- SLC35D1 (solute carrier family 35 member D1)
- SOX2 (SRY-box transcription factor 2)
- SOX9 (SRY-box transcription factor 9)
- SUFU (SUFU negative regulator of hedgehog signaling)
- TBX15 (T-box transcription factor 15)
- TBX3 (T-box transcription factor 3)
- TRIP11 (thyroid hormone receptor interactor 11)
- TTC21B (tetratricopeptide repeat domain 21B)
- WASHC5 (WASH complex subunit 5)
- WDR35 (WD repeat domain 35)
- WNT7A (Wnt family member 7A)
- XYLT1 (xylosyltransferase 1)
- ZMPSTE24 (zinc metallopeptidase STE24)

Set: aplasia/hypoplasia involving bones of the thorax
Link: http://compbio.charite.de/hpoweb/showterm?id=HP:0006711
